Organism: Drosophila melanogaster
Source: TFLink, small- and large-scale evidence

Targets (468):
Alhambra, TMS1-RA, CG30089, scyl, Indy, dpn, CG10035-RA, omd, CG13921, Tcs5, 18w, zfh1, CG33272, CCKLR-17D3, qsm, GAPcenA, tna, CG15059-RB, org-1, gukh, if, jog-RB, px, Mob2, wg,
chrb, E(spl)m7-HLH, CG10301, CG13800-RA, blot-RC, tna-RB, Ak3, Mettl3, CG11138-RC, LanB1, katanin-60-RA, pnr, wb, Svil, pnut, E(spl)m4-BFM, fax, MtnA, bnl, Ppn, RhoGAP18B, E(spl)m6-BFM, veil, sing, fz,
GLaz-RA, fas, Pde8, p130CAS, Rh5, Ziz, ph-p, Dscam1, wun, E(spl)malpha-BFM, Brd, CLIP-190, CG5558, Mes2, chic, bap, Alh-RI, CHMP2B, Tep4, did, HnRNP-K, Cpr65Az, CG16779-RA, Ten-a, hb,
Fili-RC, chk, CG42834, tup, CG7255, bru2, CG10035, CG13917, otk2, CG2865, E(spl)mbeta-HLH, dve, shot, insb, phu, CG34224, Sfp87B, unc-119, 825-Oak-RB, ptc, fz3, mt:ATPase8, ph-d-RB, wb-RB, fd102C,
Alk, RasGAP1, lmd-RB, Rack1, CG13894, ImpL2, Shc, Fer2, nvy, CG6891, Mppe, spen, dp-RC, TepIV-RA, Ca-Ma2d, mtgo, blot, GLaz, CG15059, ft, boi-RD, cic, CG42388-RF, aop, CG1628,
CG15646, Lime, CG8500, Gmap, CG6398, yellow-e3, sktl, CG15120, CG11145, nclb, jbug, CG15828-RB, CG15646-RA, rib, ckn, CG9173, ph-d, retn, kel, siz, E(spl)m5-HLH, ps, yps, E(spl)m3-HLH, CG31763-RA,
alpha-Man-IIb, egr, ds, Inx3, CG11145-RA, insc, fas-RA, SA2, Fili, Ubx, CG15120-RA, stx, opa, glob1, moody, FER, mts, mRpL22, pyd-RJ, Him, CG32306-RD, CG33232-RA, CASK, lmd, gprs,
CG3036, Nsun5, CG12075, Nost, flfl, His1:CG33864, ush, pico, kuz, mRpS23, CG2519, Oatp74D, jeb, CG12290, Ppa, CG33635, brk, cato, CG10479, CG32345, CG32214, ana, bl-RB, Pits, CG43439,
Mad, Ssl1, pio, Adhr, CG16813, Def, Gli, Act5C, LManII, aqz, fz2, Awh, comm2, CG5335, Cad99C, snsl, Ocho, lilli, Mdr49, Dtg, jvl, smal, seq, Tl, zfh2,
CG32090-RA, tutl, cib, glec, LManI, CG30015, phyl, wech, GstD11, CG33136, Tollo, tkv-RC, cato-RA, fj, pros, edl, CG3349, TTLL4B, ase, ced-6, TkR86C, CG13010, Vha16-3-RA, Spt-I, CG32549-RA,
sprt, robo2, path, ec, Nt5b, CS-2-RA, CG9876, trn-RA, tei, CG43658, out, mib1, Egfr, smp-30, NTPase, Cby, Chs2, wun2, E(spl)mdelta-HLH, wgn, Meltrin, CG2162, Notum, laf, mira,
CG6356, CG5953, BcDNA.GH06717, Thor, CG44569, CG11034, CG12496, Baldspot, scb, RecQ5-RB, CG11870-RC, eya, pes, DNAlig3, CG4382, ASPP, CG13970-RA, SKIP, CG32388, GEFmeso, unc-5, Sema5c, Fer2-RA, tkv-RA, CG6301,
SoxN, CG13970, klar, Cph, cv-2, CG13982, CG43288, BORCS6, CG13484, p130CAS-RA, CG32541-RA, CG42238, wake, stv, RyR, KrT95D, CycE, Nrt, ttk, CG32982, CG43245, tara, rau, Mms19, boi,
mt:ND3, Cad87A, Apoltp, nht, CG33136-RA, shn-RC, danr, Dad, kst, Art9, snRNP-U1-C, stumps, raskol, Toll-7, CG2930, apt, salm, CG11872-RA, corto, fend, Boot, CG43116, Sarm, Vha16-3, CenG1A,
Doc1, Kdm4B, ras, CG4882, CG43131, CG6481, CG42788, rdx, Serinc, CG12708, pds5, Lrch, trn, CG16779, sdk, ktub, Kdm2, Prx6c, Trf2, Ama, pan, LS2, Elp6, E(spl)m8-HLH, CG16717,
dlp, RhoL, CG43759, CG34224-RA, RecQ5, tkv, sll, trh, InR, mt:CoII, mid, Bacc, apt-RB, Kat60, CG31211, Ae2, comm, CG33635-RA, Alh, mthl5, rgr, CG42389-RG, lin-28, abd-A, ac,
LanB2, be, E(spl)m2-BFM, 18w-RA, jing, bru-2-RE, pyd, dpy, sbb, ps-RK, Imp, sna, dnc, CG6569, CG15429, Lnpk, rgr-RA, CG14502, Psc, emc, odd, Obp99a, B4, Chro, Shrm,
vnd, sick, olf413, Dll, hpo, CG18765, Dyrk2, CG4267, CG42834-RA, pnt, Hmgs, CG13921-RC, ci, bowl, CG4037, yin, DIP-epsilon, Nuak, tld, Chsy, CG11857, jigr1, Cdc14, Toll-6, CG42238-RA,
LRP1, blot-RB, CG45092, mt:ATPase6, noc, HmgZ, Nsf2, Dic1, shn, atos, Fbxl7, mirr, px-RC, tun, RhoGAP18B-RD, sli, numb, ap

Transcription factor: gro (groucho)
